PMC4580625-pone.0138726.s006.xlsx-Immune Molecular modules-PKNOX1 Mod PKNOX1
Homo sapiens, Enrichr library Rummagene transcription factors

Study: PMC4580625
Set type: gene sets mined from supplementary tables of open-access papers
Resource: https://rummagene.com/

Genes (98):
ABTB1 ADGRG3 ANXA11 APBB1IP AQP9 ARHGDIB ARPC5 BASP1 BTBD10 CAB39 CANT1 CARS1 CBS CCDC17 CCPG1 CHRNA10 CNN2 CORO1A CTDP1 CYBC1 DGAT2 DHRS13 EGLN2 EHD1 FLOT1
FLOT2 FPR1 FRAT2 FUT7 GABARAPL2 GCA GNB2 GPSM3 GRK6 GSKIP H2BC13 HSPA1A IP6K1 IRAG1 JPT1 KCTD21 KREMEN1 LITAF LPAR2 LRG1 LSMEM1 MAEA MANSC1 MBOAT2 MBOAT7
MED11 MMP25 MSRB1 NARF NCF4 NDUFB3 NFE2 NUDT5 PACSIN2 PAFAH1B1 PGS1 PHC2 PHF23 PINK1 PKNOX1 PLIN4 PPP1R3B PRUNE1 PTPRJ R3HDM4 RAC2 RER1 RFX2 RGS14 RNF167
ROPN1L RPS6KA1 RTN2 S100A11 S1PR4 SELPLG SH3BP5L SLC12A9 SLC19A1 SLC25A37 SLC25A44 SRPK1 ST3GAL4 STAT5B THOC5 TNFRSF1A TXN UBE2R2 UBLCP1 VASP YIPF1 ZER1 ZFTRAF1
